Gene set: Regulation of Cellular Response to Transforming Growth Factor Beta Stimulus (GO:1903844)
Species: Homo sapiens
Database: Enrichr library GO Biological Process 2026
Set type: genes annotated to a Gene Ontology biological process
Resource: http://www.geneontology.org/

Genes (23):
- TGFBR3L (transforming growth factor beta receptor 3 like)
- LTBP4 (latent transforming growth factor beta binding protein 4)
- TGFBR3 (transforming growth factor beta receptor 3)
- ITGA3 (integrin subunit alpha 3)
- PALS1 (protein associated with LIN7 1, MAGUK p55 family member)
- IL17F (interleukin 17F)
- CEP128 (centrosomal protein 128)
- BCL9 (BCL9 transcription coactivator)
- GLG1 (golgi glycoprotein 1)
- ENG (endoglin)
- SMAD2 (SMAD family member 2)
- LATS1 (large tumor suppressor kinase 1)
- LATS2 (large tumor suppressor kinase 2)
- NREP (neuronal regeneration related protein)
- FOLR1 (folate receptor alpha)
- TRIM33 (tripartite motif containing 33)
- ZNF703 (zinc finger protein 703)
- DKK3 (dickkopf Wnt signaling pathway inhibitor 3)
- SMURF2 (SMAD specific E3 ubiquitin protein ligase 2)
- SOX11 (SRY-box transcription factor 11)
- DLX1 (distal-less homeobox 1)
- IL4 (interleukin 4)
- PPARG (peroxisome proliferator activated receptor gamma)
